Organism: Bos taurus
Source: Gene Ontology annotations
Aspect: biological process
Evidence codes: IEA electronic annotation

Genes annotated directly (2):
- CLEC7A (C-type lectin domain containing 7A): involved in, IEA
- CAMK1D (calcium/calmodulin dependent protein kinase ID): involved in, IEA

Further genes annotated to more specific terms (1):
LBP

GO term: positive regulation of respiratory burst
Any process that increases the rate frequency or extent of a phase of elevated metabolic activity, during which oxygen consumption increases; this leads to the production, by an NADH dependent system, of hydrogen peroxide (H2O2), superoxide anions and hydroxyl radicals.
Identifier: GO:0060267
Parent terms: is a positive regulation of metabolic process; is a regulation of respiratory burst
Regulates: positively regulates respiratory burst
Child terms with annotated genes: positive regulation of respiratory burst involved in inflammatory response (1)
